SIN3A (Homo sapiens): relations recorded in curated interaction databases

SIN3A interacts with ACO2 (BioGRID) [PMID 22939629]; ACTL6A (BioGRID) [PMID 35831314]; ADARB1 (BioGRID) [PMID 32433965]; ADD1 (BioGRID) [PMID 17074803]; AHCYL1 (BioGRID) [PMID 22939629]; AR (IntAct/BioGRID/HPRD) [PMID 12612053, 16469706, 33640491, 35785414]; ARID1A (BioGRID/HPRD) [PMID 17255939, 35831314]; ARID4A (BioGRID/HPRD) [PMID 11283269, 21148318, 26344197, 33961781, 35831314]; ARID4B (BioGRID) [PMID 12724404, 24981860, 26344197, 35831314]; ASH2L (IntAct/BioGRID/HPRD) [PMID 12670868, 35831314]; ATM (IntAct/BioGRID) [PMID 35044719]; AURKB (IntAct/BioGRID) [PMID 32707033]; BCL11A (BioGRID) [PMID 24981860, 29263092]; BCL6 (IntAct/BioGRID/HPRD) [PMID 9753732, 9765306, 16147992]; BCL6B (BioGRID) [PMID 12659862]; BCR (IntAct/BioGRID) [PMID 32707033]; BHLHE40 (BioGRID) [PMID 10737769]; BNIP2 (IntAct/BioGRID) [PMID 32296183]; BOD1L1 (BioGRID) [PMID 35831314]; BPTF (BioGRID) [PMID 24981860]; BRD4 (BioGRID) [PMID 32416067]; BRMS1 (IntAct/BioGRID/HPRD) [PMID 14581478, 15451426, 21258344, 23390556]; BRMS1L (BioGRID/HPRD) [PMID 15451426, 24981860]; BRPF3 (BioGRID) [PMID 31753913]; C17orf49 (BioGRID) [PMID 24981860].
SIN3A interacts with C9orf78 (BioGRID) [PMID 35241646]; CAB39 (BioGRID) [PMID 26344197]; CABIN1 (BioGRID) [PMID 10933397]; CACNG2 (HPRD) [PMID 10933397]; CBFA2T2 (BioGRID/HPRD) [PMID 12242670, 16227606]; CD8A (HPRD) [PMID 9790534]; CDC5L (IntAct) [PMID 20467437]; CDK2AP1 (BioGRID) [PMID 24981860]; CDK9 (HPRD) [PMID 17255935]; CFTR (IntAct) [PMID 36012204]; CHD3 (BioGRID/HPRD) [PMID 11784859, 12453419, 24981860, 35831314]; CHD4 (BioGRID/HPRD) [PMID 9790534, 12493763, 24981860, 35831314]; CHFR (BioGRID) [PMID 19182791]; CIAO2A (IntAct/BioGRID) [PMID 32296183]; CIC (BioGRID) [PMID 29844126]; CIT (BioGRID) [PMID 31586073]; COPS2 (BioGRID) [PMID 10207062, 15173382, 35831314]; COPS5 (BioGRID) [PMID 35831314]; COPS6 (BioGRID) [PMID 35831314]; COQ8A (IntAct/BioGRID) [PMID 32707033]; COX8A (BioGRID) [PMID 34079125]; CPSF2 (BioGRID) [PMID 35831314]; CSNK2A1 (IntAct/BioGRID) [PMID 17827154, 22939629, 26344197, 32707033, 35271311]; CSNK2A2 (IntAct/BioGRID) [PMID 26344197, 32707033, 35271311]; CTBP1 (BioGRID/HPRD) [PMID 10766745, 36688959].
SIN3A interacts with CTCF (BioGRID) [PMID 10734189]; CTDP1 (BioGRID) [PMID 35831314]; CUL4B (BioGRID) [PMID 25189618, 34026424]; CYP4V2 (BioGRID) [PMID 16030350]; DACH1 (IntAct/BioGRID/HPRD) [PMID 14525983]; DAXX (BioGRID) [PMID 33961781]; DCAF4 (BioGRID) [PMID 30945288]; DDB1 (BioGRID) [PMID 25189618]; DDX20 (HPRD) [PMID 12007404]; DDX41 (IntAct/BioGRID) [PMID 28514442, 33961781]; DDX46 (BioGRID) [PMID 26344197]; DHX30 (HPRD) [PMID 17255935]; DKK2 (BioGRID) [PMID 33961781]; DMRTC1 (IntAct/BioGRID) [PMID 21653829]; DMRTC1B (IntAct/BioGRID) [PMID 21653829]; DNMT3B (BioGRID/HPRD) [PMID 15148359, 16331260]; E2F4 (BioGRID/HPRD) [PMID 17255939, 17612494]; E2F5 (HPRD) [PMID 17255939]; EDA (BioGRID) [PMID 26186194]; EED (BioGRID) [PMID 24457600, 24981860]; EFCAB6 (BioGRID/HPRD) [PMID 12612053]; EFTUD2 (BioGRID) [PMID 28515276, 35831314]; EIF3A (HPRD) [PMID 9790534]; EPAS1 (BioGRID) [PMID 23275444]; ESR1 (BioGRID) [PMID 16469706, 19620290].
SIN3A interacts with ESR2 (IntAct/BioGRID) [PMID 21182203, 29509190]; ETV6 (BioGRID/HPRD) [PMID 11439334, 12527908]; EZH2 (IntAct/BioGRID) [PMID 24981860, 27634302, 27705803]; FBLN5 (HPRD) [PMID 12493763]; FBXW7 (BioGRID) [PMID 25720964]; FHL2 (BioGRID) [PMID 33961781]; FOXK1 (IntAct/BioGRID) [PMID 25609649]; FOXK2 (IntAct/BioGRID) [PMID 24748658, 25609649, 27773593]; FUBP1 (BioGRID) [PMID 26344197]; GATAD1 (BioGRID) [PMID 24981860, 26841866]; GATAD2A (BioGRID) [PMID 24981860]; GATAD2B (BioGRID) [PMID 24981860]; GLI1 (HPRD) [PMID 11960000]; GOLGA2 (IntAct/BioGRID) [PMID 29568061]; GPS2 (BioGRID) [PMID 17210713]; GRK5 (BioGRID) [PMID 22952844]; GSE1 (BioGRID) [PMID 35831314]; GTF2E2 (BioGRID) [PMID 26344197]; GTF2I (BioGRID/HPRD) [PMID 12493763, 35831314]; H2AX (BioGRID) [PMID 28242625]; H2AZ1 (BioGRID) [PMID 28242625, 35271311]; H2BC3 (BioGRID) [PMID 27248496]; H3-3A (BioGRID) [PMID 36089195]; H3-3B (BioGRID) [PMID 36089195]; H3-4 (BioGRID) [PMID 20850016].
SIN3A interacts with H3C1 (IntAct/BioGRID) [PMID 29568061, 36089195]; H3C10 (IntAct/BioGRID) [PMID 29568061, 36089195]; H3C11 (IntAct/BioGRID) [PMID 29568061, 36089195]; H3C12 (IntAct/BioGRID) [PMID 29568061, 36089195]; H3C2 (IntAct/BioGRID) [PMID 29568061, 36089195]; H3C3 (IntAct/BioGRID) [PMID 29568061, 36089195]; H3C4 (IntAct/BioGRID) [PMID 29568061, 36089195]; H3C6 (IntAct/BioGRID) [PMID 29568061, 36089195]; H3C7 (IntAct/BioGRID) [PMID 29568061, 36089195]; H3C8 (IntAct/BioGRID) [PMID 29568061, 36089195]; H4C1 (BioGRID) [PMID 27248496, 30804502]; H4C11 (BioGRID) [PMID 27248496, 30804502]; H4C12 (BioGRID) [PMID 27248496, 30804502]; H4C13 (BioGRID) [PMID 27248496, 30804502]; H4C14 (BioGRID) [PMID 27248496, 30804502]; H4C15 (BioGRID) [PMID 27248496, 30804502]; H4C16 (BioGRID) [PMID 27248496, 30804502]; H4C2 (BioGRID) [PMID 27248496, 30804502]; H4C3 (BioGRID) [PMID 27248496, 30804502]; H4C4 (BioGRID) [PMID 27248496, 30804502]; H4C5 (BioGRID) [PMID 27248496, 30804502]; H4C6 (BioGRID) [PMID 27248496, 30804502]; H4C8 (BioGRID) [PMID 27248496, 30804502]; H4C9 (BioGRID) [PMID 27248496, 30804502]; HAT1 (BioGRID) [PMID 24981860].
SIN3A interacts with HBP1 (BioGRID/HPRD) [PMID 15235594, 29911972]; HCFC1 (IntAct/BioGRID/HPRD) [PMID 12670868, 15199122, 20126307, 35831314]; HDAC1 (BIND/IntAct/DIP/BioGRID/HPRD) [PMID 9150134, 9520398, 9790534, 9804427, 9885572, 10220385 and 48 more]; HDAC2 (BIND/IntAct/BioGRID/HPRD) [PMID 9150134, 9790534, 9804427, 9885572, 10933397, 11013263 and 24 more]; HDAC3 (DIP/HPRD) [PMID 10944117, 11013263, 17255935, 23770565]; HDAC4 (IntAct/BioGRID) [PMID 10220385, 17011572, 17210713]; HDAC5 (BioGRID) [PMID 17011572]; HDAC7 (HPRD) [PMID 10640276]; HDAC9 (BioGRID/HPRD) [PMID 11959865, 12590135]; HECTD1 (BioGRID) [PMID 29511261]; HEXIM1 (HPRD) [PMID 12670868]; HEY2 (BioGRID/HPRD) [PMID 11486045]; HIF1A (BioGRID) [PMID 24278015]; HINT1 (BioGRID) [PMID 22647378]; HMG20B (BioGRID/HPRD) [PMID 12493763, 35831314]; HMGXB4 (BioGRID) [PMID 24981860]; HSP90AA1 (BioGRID/HPRD) [PMID 12670868, 17210713, 35831314]; HSPA1A (BioGRID/HPRD) [PMID 12670868, 32687490]; HSPA1B (BioGRID/HPRD) [PMID 12670868, 32687490]; HSPA4 (BioGRID) [PMID 35831314]; HSPA5 (BioGRID) [PMID 35831314]; HSPA7 (BioGRID) [PMID 32687490]; HSPA8 (BioGRID/HPRD) [PMID 12670868, 32687490, 35831314]; HTR4 (HPRD) [PMID 12493763]; HTT (BIND/IntAct/HPRD) [PMID 10823891, 32814053].
SIN3A interacts with ID2 (BioGRID) [PMID 16776654]; IGBP1 (BioGRID) [PMID 22939629]; IKZF1 (BioGRID/HPRD) [PMID 10357820, 11959865, 12015313]; IKZF2 (BioGRID) [PMID 12015313]; IKZF3 (BioGRID/HPRD) [PMID 10357820, 12015313]; IKZF4 (BioGRID/HPRD) [PMID 12015313]; ILK (BioGRID) [PMID 36736316]; ING1 (BioGRID/HPRD) [PMID 11118440, 11784859, 15451426, 33961781, 35831314]; ING2 (IntAct/BioGRID) [PMID 16387653, 16728974, 20676127, 28514442, 33961781]; IRF2BP2 (BioGRID) [PMID 26593974]; IRF5 (BioGRID) [PMID 20935208]; ISG15 (BioGRID) [PMID 16009940]; KAT2B (IntAct) [PMID 21220424]; KDF1 (BioGRID) [PMID 32239614]; KDM1A (BioGRID/HPRD) [PMID 11171972, 12493763, 35831314]; KDM2B (BioGRID) [PMID 17704768]; KHDRBS1 (BioGRID) [PMID 35831314]; KHSRP (BioGRID) [PMID 26344197]; KIF14 (BioGRID) [PMID 31586073]; KIF4A (BioGRID) [PMID 35831314]; KIFBP (BioGRID) [PMID 35831314]; KLF1 (BioGRID/HPRD) [PMID 12724404, 15542849]; KLF10 (IntAct/BioGRID) [PMID 11438660, 24944246]; KLF11 (BioGRID/HPRD) [PMID 11438660, 12006497, 15300592, 22318730]; KLF13 (BioGRID) [PMID 11438660].
SIN3A interacts with KLF16 (IntAct/BioGRID/HPRD) [PMID 11438660, 12036432, 22203677, 35140242]; KLF9 (IntAct/BioGRID) [PMID 11438660, 35140242]; KMT2A (BioGRID) [PMID 12453419, 20153263]; KMT2E (BioGRID) [PMID 26678539]; LACC1 (IntAct/BioGRID) [PMID 26186194, 27478939, 28514442, 33961781]; LAMTOR5 (BioGRID) [PMID 21706058]; LIN37 (IntAct/BioGRID) [PMID 17531812, 24981860]; LIN9 (BioGRID) [PMID 24981860]; LRRC3B (BioGRID) [PMID 12391155]; MACROH2A1 (BioGRID) [PMID 28242625, 35831314]; MAD1L1 (BioGRID/HPRD) [PMID 11106735, 22783022]; MAF (BioGRID) [PMID 17287852]; MAGEE1 (BioGRID) [PMID 33961781]; MAP1B (BioGRID) [PMID 35831314]; MAX (IntAct/BioGRID) [PMID 25609649, 29028833, 33961781]; MBD2 (BioGRID/HPRD) [PMID 9790534, 10950960, 24981860]; MBD3 (BioGRID/HPRD) [PMID 9790534, 12453419, 24981860, 35831314]; MBD3L1 (BioGRID) [PMID 15456747]; MBD4 (BioGRID) [PMID 15899845]; MDC1 (IntAct/BioGRID) [PMID 29656893]; MDK (IntAct/BioGRID) [PMID 28514442]; MECP2 (IntAct/DIP/BioGRID/HPRD) [PMID 9620779, 9620804, 10773092, 11441023, 14593184, 15322089 and 5 more]; MEN1 (BioGRID) [PMID 14559791]; MIER2 (IntAct/BioGRID) [PMID 26186194, 28514442, 33961781]; MKX (BioGRID) [PMID 19235719].
SIN3A interacts with MNT (BioGRID/HPRD) [PMID 9184233]; MORF4L1 (BioGRID) [PMID 14966270]; MORF4L2 (BioGRID/HPRD) [PMID 12391155]; MTA1 (BioGRID/HPRD) [PMID 12493763, 12920132, 24981860, 35831314]; MTA2 (BioGRID/HPRD) [PMID 9790534, 11602581, 12493763, 12920132, 24981860, 35831314]; MTA3 (BioGRID) [PMID 24981860]; MTF2 (BioGRID) [PMID 24981860]; MXD1 (BIND/IntAct/BioGRID/HPRD) [PMID 7889570, 11106735, 15235594, 20547842, 26186194, 28514442 and 2 more]; MXD3 (IntAct/BioGRID) [PMID 9184233, 28514442, 33961781]; MXI1 (BioGRID/HPRD) [PMID 15467743, 29507620]; MYB (BioGRID) [PMID 14761981]; MYBBP1A (HPRD) [PMID 17255935]; MYBL2 (BioGRID) [PMID 24981860]; MYC (BioGRID) [PMID 30415952, 36424410]; NAA40 (BioGRID) [PMID 33916271]; NANOG (BioGRID) [PMID 26687479]; NCOR1 (BioGRID/HPRD) [PMID 11430826, 17210713, 17255935, 35831314]; NCOR2 (IntAct/BioGRID/HPRD) [PMID 10640275, 10944117, 11013263, 35831314]; NDRG4 (IntAct/BioGRID) [PMID 32296183]; NFKB1 (HPRD) [PMID 17962807]; NFKB2 (HPRD) [PMID 17962807]; NFX1 (BioGRID) [PMID 18505829]; NHERF2 (BioGRID) [PMID 22939629]; NKX2-2 (BioGRID) [PMID 15695521]; NKX3-2 (BioGRID) [PMID 14612411].
SIN3A interacts with NONO (BioGRID) [PMID 21566083]; NOTCH2 (BioGRID) [PMID 22939629]; NR0B2 (BioGRID) [PMID 15314177, 17210713, 21566081]; NR1H3 (HPRD) [PMID 16449650]; NR2C1 (BioGRID) [PMID 21670149]; NR2E3 (HPRD) [PMID 17255935]; NR4A2 (BioGRID) [PMID 19144721]; NSD2 (BioGRID) [PMID 18156491]; NT5C2 (BioGRID) [PMID 35831314]; NTRK1 (BioGRID) [PMID 25921289]; NXF1 (BioGRID) [PMID 22658674]; OGA (BioGRID) [PMID 16505006]; OGT (BioGRID/HPRD) [PMID 12150998, 16505006, 35831314]; PA2G4 (IntAct/BioGRID/HPRD) [PMID 16254079]; PARP1 (BioGRID) [PMID 35271311]; PBX3 (IntAct/BioGRID) [PMID 32296183]; PDLIM5 (BioGRID) [PMID 22939629]; PFDN5 (BioGRID) [PMID 11585818]; PFN2 (BioGRID) [PMID 12391155]; PHB1 (BioGRID/HPRD) [PMID 12466959]; PHF1 (BioGRID) [PMID 24981860, 29846670]; PHF12 (BioGRID/HPRD) [PMID 11390640, 21440557]; PHF13 (IntAct/BioGRID) [PMID 24981860]; PHF21B (IntAct/BioGRID) [PMID 24981860]; PHF23 (IntAct/BioGRID) [PMID 28514442, 33961781].
SIN3A interacts with PIR (BioGRID) [PMID 26344197]; PLEKHA4 (BioGRID) [PMID 31091453]; PML (BioGRID/HPRD) [PMID 11430826]; POU5F1 (BioGRID) [PMID 26687479]; PPP6R3 (BioGRID) [PMID 35831314]; PRKN (BioGRID) [PMID 35509820]; PRMT5 (BioGRID) [PMID 14559996, 35831314]; PTEN (BioGRID) [PMID 31685992]; PTMA (BioGRID/HPRD) [PMID 12634383]; PWWP2A (BioGRID) [PMID 24981860]; RAN (BioGRID) [PMID 12453419, 35831314]; RBBP4 (IntAct/BioGRID/HPRD) [PMID 9150133, 9651585, 9790534, 11118440, 11602581, 12453419 and 10 more]; RBBP5 (BioGRID) [PMID 35831314]; RBBP7 (IntAct/BioGRID/HPRD) [PMID 9651585, 9790534, 11784859, 12453419, 12493763, 12670868 and 9 more]; RBL1 (HPRD) [PMID 17255935]; RBP1 (HPRD) [PMID 11118440, 15451426]; RBPJ (BioGRID) [PMID 10644367]; RCOR1 (BioGRID/HPRD) [PMID 12493763, 35831314]; REL (HPRD) [PMID 17962807]; RELA (HPRD) [PMID 17962807]; RELB (HPRD) [PMID 17962807]; REST (BioGRID) [PMID 10491605, 21693630]; RLIM (BioGRID/HPRD) [PMID 10431247, 11882901]; RNF113A (BioGRID) [PMID 35819319]; RNF169 (IntAct) [PMID 21252943].
SIN3A interacts with RNF4 (BioGRID) [PMID 29180619]; RPL11 (BioGRID) [PMID 35831314]; RPS6KA5 (IntAct/BioGRID) [PMID 32707033]; RUNX1 (BioGRID) [PMID 14729951]; RUNX1T1 (BIND/BioGRID/HPRD) [PMID 11150306, 15333839, 16227606]; RXRA (IntAct) [PMID 11259580]; S100A10 (BioGRID) [PMID 22939629]; SAP130 (BioGRID) [PMID 12724404, 26344197, 35831314]; SAP18 (BioGRID/HPRD) [PMID 9651585, 11960000, 35831314]; SAP25 (IntAct/BioGRID) [PMID 16449650]; SAP30 (IntAct/BioGRID/HPRD) [PMID 9651585, 9702189, 9790534, 10444591, 11013263, 11118440 and 14 more]; SAP30L (IntAct/BioGRID) [PMID 16820529, 18070604, 21258344]; SATB1 (BioGRID) [PMID 12374985]; SEC22B (BioGRID) [PMID 22939629]; SEM1 (BioGRID) [PMID 24515614]; SENP3 (BioGRID) [PMID 33961781]; SEPTIN11 (BioGRID) [PMID 22939629]; SETDB1 (BioGRID/HPRD) [PMID 12398767]; SF1 (BioGRID) [PMID 22939629]; SFPQ (IntAct/BioGRID/HPRD) [PMID 11259580, 17452459, 19339282, 21566083]; SH3GLB1 (IntAct/BioGRID) [PMID 32296183]; SHPRH (BioGRID) [PMID 24981860]; SIK1 (IntAct/BioGRID) [PMID 32707033]; SIN3B (IntAct/BioGRID/HPRD) [PMID 10357820, 11909966, 12670868, 26496610, 33961781]; SINHCAF (IntAct/BioGRID) [PMID 22865885, 28514442, 33961781].
SIN3A interacts with SKI (IntAct/BioGRID/HPRD) [PMID 10049357, 10823891, 11430826, 14525983, 21149449]; SKIL (BioGRID) [PMID 10049357]; SMAD3 (BioGRID) [PMID 11306568, 35831314]; SMARCA1 (BioGRID) [PMID 24981860]; SMARCA2 (BioGRID/HPRD) [PMID 11238380, 12453419, 14559996, 15314177, 15696166, 17255939 and 2 more]; SMARCA4 (BioGRID/HPRD) [PMID 10944117, 11238380, 11784859, 14559996, 16800816, 17255939 and 2 more]; SMARCA5 (BioGRID) [PMID 18535655, 35831314]; SMARCAD1 (BioGRID) [PMID 21549307]; SMARCB1 (BioGRID/HPRD) [PMID 11238380, 12453419, 14559996, 15696166, 35831314]; SMARCC1 (BioGRID/HPRD) [PMID 11238380, 11784859, 12453419, 15696166, 17255939, 35831314]; SMARCC2 (BioGRID) [PMID 12453419, 35831314]; SMARCD2 (BioGRID) [PMID 35831314]; SMARCE1 (BioGRID/HPRD) [PMID 14559996, 15696166, 35831314]; SMC2 (BioGRID) [PMID 35831314]; SMC4 (BioGRID) [PMID 35831314]; SMN1 (BioGRID) [PMID 14749338]; SMN2 (BioGRID) [PMID 14749338]; SNAI1 (IntAct/BioGRID) [PMID 25314079]; SNAI2 (BioGRID) [PMID 30612578]; SNRNP200 (BioGRID) [PMID 35831314]; SNRNP35 (HPRD) [PMID 12493763]; SNW1 (BioGRID) [PMID 10644367]; SOX2 (BioGRID) [PMID 21532573]; SP1 (IntAct/BioGRID) [PMID 12670868, 15528196, 35831314]; SP6 (IntAct) [PMID 19088080].
SIN3A interacts with SP7 (IntAct/BioGRID) [PMID 35140242]; SPI1 (BioGRID/HPRD) [PMID 11593411, 16331260]; STAT3 (BioGRID) [PMID 22783022]; STIP1 (BioGRID) [PMID 33239621]; SUDS3 (IntAct/BioGRID/HPRD) [PMID 11909966, 12724404, 24981860, 26186194, 28514442, 33283408 and 2 more]; SUFU (HPRD) [PMID 11960000]; SULF2 (BioGRID) [PMID 33961781]; SUMO1 (IntAct) [PMID 17036045]; SUMO2 (BioGRID) [PMID 32786267]; SUZ12 (BioGRID) [PMID 24981860]; SYMPK (BioGRID) [PMID 35831314]; SYT1 (BioGRID) [PMID 15467731]; TAB2 (BioGRID) [PMID 16469706]; TADA2A (BioGRID) [PMID 20508642]; TAF1 (BioGRID) [PMID 12453419]; TAF6 (BioGRID) [PMID 12453419, 35831314]; TAF9 (BioGRID) [PMID 12453419]; TAL1 (BioGRID/HPRD) [PMID 10688671, 11118214]; TBL1X (BioGRID) [PMID 17210713]; TBL1XR1 (DIP) [PMID 23770565]; TBL3 (HPRD) [PMID 17255935]; TBP (BioGRID) [PMID 12453419]; TBX5 (BioGRID) [PMID 35182466]; TCF20 (IntAct/BioGRID) [PMID 26496610]; TET1 (IntAct) [PMID 23353889].
SIN3A interacts with TET3 (IntAct) [PMID 23353889]; TFAP4 (IntAct/BioGRID) [PMID 28514442]; TFCP2 (BioGRID) [PMID 11884454]; TGFBR2 (IntAct) [PMID 19088080]; TGIF1 (BioGRID/HPRD) [PMID 11416139, 11682623]; TGIF2 (BioGRID) [PMID 33961781]; TGIF2LX (BioGRID) [PMID 33961781]; THADA (BioGRID) [PMID 22939629]; THAP11 (IntAct/BioGRID/HPRD) [PMID 18585351]; THRB (HPRD) [PMID 10944117]; TIPARP (BioGRID) [PMID 35439318]; TLE1 (BioGRID) [PMID 35831314]; TNPO1 (BioGRID) [PMID 35831314]; TOM1L2 (BioGRID) [PMID 22939629]; TOPORS (BioGRID) [PMID 17803295]; TP53 (BIND/IntAct/BioGRID/HPRD) [PMID 10521394, 10823891, 11359905]; TP53BP1 (IntAct/BioGRID) [PMID 29656893]; TRIM25 (BioGRID) [PMID 29117863]; TRIM28 (BioGRID) [PMID 14761981, 29955894]; TRIM67 (BioGRID) [PMID 36215168]; TSN (IntAct/BioGRID) [PMID 21653829]; TSPAN1 (HPRD) [PMID 8521822]; TTLL12 (BioGRID) [PMID 22939629]; TUBB4B (BioGRID) [PMID 35831314]; UBR4 (BioGRID) [PMID 35831314].
SIN3A interacts with UNK (BioGRID) [PMID 25737280]; VAPA (BioGRID) [PMID 26344197]; VIRMA (BioGRID) [PMID 29507755]; WASHC4 (BioGRID) [PMID 35831314]; WDR5 (BioGRID) [PMID 35831314]; WDR59 (BioGRID) [PMID 33961781]; XRCC4 (BioGRID) [PMID 35831314]; ZBTB16 (BIND/BioGRID/HPRD) [PMID 9486654, 9627120, 9765306, 11719366, 24821727]; ZBTB4 (BioGRID) [PMID 18451802]; ZBTB5 (BioGRID) [PMID 33051058]; ZBTB7A (BioGRID) [PMID 19244234]; ZCCHC10 (BioGRID) [PMID 33961781]; ZDHHC18 (BioGRID) [PMID 30658672]; ZDHHC23 (BioGRID) [PMID 30658672]; ZGPAT (IntAct) [PMID 19644445]; ZMYM2 (BioGRID/HPRD) [PMID 12493763, 35831314]; ZMYM3 (BioGRID/HPRD) [PMID 12493763, 35831314]; ZNF263 (BioGRID) [PMID 32051553]; ZNF330 (BioGRID) [PMID 34079125]; ZNF512B (BioGRID) [PMID 24981860]; ZNF704 (IntAct/BioGRID) [PMID 28514442, 33961781]; ZRANB1 (BioGRID) [PMID 35944360].
SIN3A is in a complex with ACTL6A (CORUM) [PMID 11238380, 11784859, 14559996]; ARID1A (CORUM) [PMID 11238380, 11784859, 14559996]; ARID4A (IntAct/CORUM) [PMID 11238380, 14559996, 14681455, 16387653, 20142042, 24189169 and 1 more]; ARID4B (IntAct/CORUM) [PMID 9702189, 9885572, 11238380, 11283269, 11784859, 12724404 and 6 more]; ASH2L (CORUM) [PMID 12670868]; BANP (CORUM) [PMID 16166625]; BRMS1 (IntAct/CORUM) [PMID 11238380, 14559996, 14581478, 14681455, 16387653, 20142042 and 2 more]; BRMS1L (IntAct/CORUM) [PMID 11238380, 14559996, 14681455, 16387653, 20142042, 24189169 and 1 more]; CHD3 (CORUM) [PMID 12453419, 12493763]; CHD4 (CORUM) [PMID 12493763, 12920132]; CPSF2 (CORUM) [PMID 12453419]; DNMT3B (CORUM) [PMID 15148359]; EFTUD2 (CORUM) [PMID 12453419]; GSE1 (CORUM) [PMID 12493763]; GTF2I (CORUM) [PMID 12493763]; HCFC1 (CORUM) [PMID 12670868]; HDAC1 (IntAct/CORUM) [PMID 9150133, 9150134, 9150135, 9150137, 9620804, 9651585 and 28 more]; HDAC2 (IntAct/CORUM) [PMID 9139820, 9150133, 9150134, 9150135, 9620804, 9651585 and 20 more]; HDAC3 (CORUM) [PMID 11013263]; HESX1 (CORUM) [PMID 11731482]; HEY2 (CORUM) [PMID 11486045]; HIPK2 (CORUM) [PMID 10559189]; HMG20B (CORUM) [PMID 12493763]; HSP90AA1 (CORUM) [PMID 12670868]; HSPA4 (CORUM) [PMID 12670868].
SIN3A is in a complex with HSPA5 (CORUM) [PMID 12670868]; HSPA8 (CORUM) [PMID 12670868]; ING1 (IntAct/CORUM) [PMID 11238380, 11784859, 14559996, 14681455, 20142042, 24189169 and 1 more]; ING2 (IntAct/CORUM) [PMID 11238380, 14559996, 14681455, 16387653, 20142042, 24189169 and 1 more]; KDM1A (CORUM) [PMID 12453419, 12493763]; KIF4A (CORUM) [PMID 15148359]; KMT2A (CORUM) [PMID 12453419]; MBD3 (CORUM) [PMID 12453419, 12920132]; MECP2 (CORUM) [PMID 9620804, 15696166]; MTA1 (CORUM) [PMID 12493763]; MTA2 (CORUM) [PMID 12453419, 12493763, 12920132]; MXD1 (CORUM) [PMID 9150134]; NCOR1 (CORUM) [PMID 10049357, 11013263]; NCOR2 (CORUM) [PMID 9139820, 9150137, 11013263, 11486045, 11731482]; NKX3-1 (CORUM) [PMID 10559189]; OGT (IntAct/CORUM) [PMID 11238380, 12670868, 14559996, 14681455, 20142042, 24189169 and 1 more]; PHF21A (CORUM) [PMID 12493763]; PRMT5 (CORUM) [PMID 11238380, 14559996]; RAN (CORUM) [PMID 12453419]; RBBP4 (IntAct/CORUM) [PMID 9150133, 9150135, 9651585, 9702189, 9885572, 10559189 and 16 more]; RBBP5 (CORUM) [PMID 12453419]; RBBP7 (IntAct/CORUM) [PMID 9150133, 9150135, 9651585, 9702189, 9885572, 11238380 and 15 more]; RBL1 (CORUM) [PMID 16166625]; RBL2 (CORUM) [PMID 16166625]; RCOR1 (CORUM) [PMID 10734093, 12493763].
SIN3A is in a complex with REST (CORUM) [PMID 10734093]; SAP130 (IntAct/CORUM) [PMID 9885572, 11238380, 12724404, 14559996, 14681455, 16387653 and 4 more]; SAP18 (CORUM) [PMID 9150135, 9651585, 11784859, 12453419, 16449650]; SAP25 (CORUM) [PMID 16449650]; SAP30 (IntAct/CORUM) [PMID 9150135, 9651585, 9702189, 9885572, 11013263, 11238380 and 13 more]; SAP30L (IntAct) [PMID 11238380, 14559996, 14681455, 20142042, 24189169, 33800128]; SETD1A (CORUM) [PMID 12670868]; SIN3B (CORUM) [PMID 9139820, 11731482, 12670868, 14581478, 16166625]; SINHCAF (IntAct) [PMID 11238380, 14559996, 14681455, 20142042, 24189169, 33800128]; SKI (CORUM) [PMID 10049357, 10575014]; SMAD3 (CORUM) [PMID 10575014]; SMARCA2 (CORUM) [PMID 11238380, 12453419, 14559996, 15696166]; SMARCA4 (CORUM) [PMID 11238380, 11784859, 14559996]; SMARCA5 (CORUM) [PMID 12453419, 15148359]; SMARCB1 (CORUM) [PMID 11238380, 11784859, 12453419, 14559996]; SMARCC1 (CORUM) [PMID 11238380, 11784859, 12453419, 14559996]; SMARCC2 (CORUM) [PMID 11238380, 11784859, 12453419, 14559996]; SMARCD1 (CORUM) [PMID 11238380, 11784859, 14559996]; SMARCD2 (CORUM) [PMID 11238380, 14559996]; SMARCD3 (CORUM) [PMID 11238380]; SMARCE1 (CORUM) [PMID 11238380, 14559996, 15696166]; SMC2 (CORUM) [PMID 15148359]; SMC4 (CORUM) [PMID 15148359]; SP1 (CORUM) [PMID 12670868]; SPI1 (CORUM) [PMID 11593411].
SIN3A is in a complex with SUDS3 (IntAct/CORUM) [PMID 11238380, 12670868, 12724404, 14559996, 14681455, 16387653 and 4 more]; SYMPK (CORUM) [PMID 12453419]; TAF1 (CORUM) [PMID 12453419]; TAF12 (CORUM) [PMID 12453419]; TAF6 (CORUM) [PMID 12453419]; TAF9 (CORUM) [PMID 12453419]; TBP (CORUM) [PMID 12453419]; TET1 (IntAct) [PMID 11238380, 14559996, 14681455, 20142042, 24189169, 33800128]; TLE1 (CORUM) [PMID 10559189]; WDR5 (CORUM) [PMID 12453419, 12670868]; ZMYM2 (CORUM) [PMID 12493763]; ZMYM3 (CORUM) [PMID 12493763].